Organism: Rattus norvegicus
Source: Gene Ontology annotations
Aspect: molecular function
Evidence codes: ISO sequence orthology

Genes annotated directly (2):
- Pot1 (protection of telomeres 1): enables, ISO
- Ighmbp2 (immunoglobulin mu DNA binding protein 2): enables, ISO

GO term: G-rich single-stranded DNA binding
Binding to G-rich, single-stranded DNA.
Identifier: GO:1990955
Parent terms: is a single-stranded DNA binding
